negative regulation of norepinephrine secretion
Sus scrofa, Gene Ontology annotations

Any process that decreases the frequency, rate or extent of the regulated release of norepinephrine.

Identifier: GO:0010700
Parent terms: is a regulation of norepinephrine secretion; is a negative regulation of catecholamine secretion
Regulates: negatively regulates norepinephrine secretion
Aspect: biological process
Evidence codes: IEA electronic annotation; ISS sequence or structural similarity

Genes annotated directly (2):
- ADRA2A (adrenoceptor alpha 2A): involved in, ISS; IEA
- ADRA2C (adrenoceptor alpha 2C): involved in, IEA
